GO term: interphase microtubule organizing center
Species: Sus scrofa
Database: Gene Ontology annotations
Description: A microtubule organizing center found in interphase cells, which organize a longitudinal array of three to five MT bundles from the nuclear envelope during interphase. Each MT bundle is composed of two to seven MTs arranged in an antiparallel configuration, with the dynamic MT plus ends extending toward the cell tips and stable minus ends near the nucleus.
Identifier: GO:0031021
Synonyms: iMTOC; interphase microtubule organising center; interphase MTOC
Parent terms: is a microtubule organizing center
Aspect: cellular component
Evidence codes: IBA biological aspect of ancestor; IEA electronic annotation; ISS sequence or structural similarity

Genes annotated directly (4):
- BIRC5 (baculoviral IAP repeat containing 5): located in, ISS
- DYNC2I1 (dynein 2 intermediate chain 1): colocalizes with, IBA; IEA
- DYNLT2B (dynein light chain Tctex-type 2B): colocalizes with, IEA
- MZT1 (mitotic spindle organizing protein 1): is active in, IBA
